Transcription factor: ZNF197 (zinc finger protein 197)
Species: Homo sapiens
Database: ChEA3, GTEx co-expression library
Content: the 300 genes whose expression follows the factor's most closely across GTEx samples

Co-expressed genes (300):
ICE1, ZSCAN21, PYGO1, ZNF507, DNAJC24, UBE3A, ASNSD1, CUL5, SLC25A46, RMP64, ZNF614, ZNF790, ZNF527, ZNF181, TTC33, PCGF6, GCFC2, KLHL27, SNHG21, VEZT, ZNF354C, NAA30, TIGD7, ZKSCAN8P1, ZNF420,
ZNF510, UBFD1, KIAA1143, ZNF568, ZNF17, ALKBH8, NKAPD1, ZNF566, FAM133B, CNOT4, TSTD2, CASP8AP2, ZNF322, ZFP37, ANKRD28, TTF1, DDX19A, KRR1, SP4, COPS2, MNAT1, WBP4, TRIM32, OTUD6B, ANKRD26,
E2F6, ZKSCAN2, GTPBP10, DHX29, TATDN1, ZYG11B, BRF2, KPNA3, ZNF146, RBM41, FAN1, ZNF501, ECPAS, DHX36, THAP6, USP24, IPO7, MCPH1, ZNF879, ZNF84, RFXAP, CAPN7, USP14, CLIP1, ZNF253,
ZNF644, GPATCH8, PURA, UBR3, RRN3, KPNA1, GIN1, RIF1, CEBPZ, ZCCHC4, USO1, ZNF32-AS2, CNOT7, ARL14EP, CEP20, SIX4, ZNF502, MIGA1, TBCE, MBTPS2, HMGN3-AS1, ZRANB1, ZNF383, CSDE1, ZNF132,
ZNF772, RIOK2, BOD1, CCDC43, RPRD2, METTL15, USP16, GEMIN2, WDCP, UTP11, ZBTB6, OGFOD1, ZNF112, MTX3, NUFIP1, PRKRA, MTNAP1, TTC21B, GNPDA2, USP34, AIMP1, ZNF70, CLCC1, ZRANB3, ERCC4,
ABRAXAS1, RRP15, CDC5L, BTBD1, ZNF583, ARMC8, ASH1L, KANSL2, ZFP30, PEX12, ATE1, PET117, TNKS, PAIP1, ANAPC10, ZNF778, FERRY3, ZNF45, PHF20, ACVR2B-AS1, HBS1L, TSNAX, TIMM23B, CACNA2D1, PHTF2,
HOXC10, ZNF585A, THAP1, ZNF565, HECTD1, RPS6KB1, TUBGCP4, MAPK12, ZNF41, VPS37A, KAT14, TBX15, C5orf22, C22orf39, ZNF639, RAB30-DT, PLAA, NEU3, ESF1, UQCC6, RPAP3, MRLN, TMEM233, SNORA31B, UPF2,
POLK, ZFYVE9, UTP23, AP4E1, ANKRD13C, PDCD2L, DPP8, COA7, MSANTD4, CHM, ZNF175, USP13, RRM2B, USF3, RAB12, NEMF, MAP4K3, ZNF337-AS1, NAA35, DET1, NEDD4, RPAP2, ZNF843, FXR1, PPM1B,
EGLN1, EYA4, FYTTD1, ZNF283, EPM2A, RYR1, DIS3L, KPNA4, CUL2, TAF3, RNASEH1, TRMT61B, USP47, ABRAXAS2, ATF1, CCDC127, USP45, COPS8, MKLN1-AS, ORC3, SMG1, ZNF225, ZBED8L, KCTD18, NAE1,
ZC3H12C, ADSL, ZNF594, IP6K3, KCNJ11, FHL3, THRAP3, PRKAB2, PHKA1, FAM185A, PRMT3, OPTN, LINGO4, UBXN2A, C8orf44, JPH1, MIR4458HG, ESCO1, TSR1, ZBTB38, CGRRF1, KLHL41, RWDD2B, CUL4A, SMAD4,
STRN3, MPHOSPH10, SENP8, GPALPP1, DCTN4, RWDD4, TMEM38B, HEXIM2, LIPT1, SETD7, ZIK1, ANKRD39, KBTBD4, KLHL28, MTREX, CBLL1, NUP133, TOLLIP-DT, UCP3, KRIT1, TOGARAM1, RPP14, BCL2L13, DCAF6, CDC37L1,
SYNC, LBX1, EFR3A, POPDC3, ZNF302, BAZ1B, SIX1, ZNF579, ZBTB41, MEMO1, ZNF227, ZNF485, PTCD2, ZNF425, ERCC6L2, CLTCL1, SRR, SDAD1P1, ASB8, TRAPPC2B, G3BP2, HOXC9, TSEN2, AMOTL1, THAP9
